microRNA set: UCAACAG
Species: Mus musculus
Database: miEAA, miRBase Seed family mature

microRNAs (1):
- mmu-miR-421-3p
